Phenotype: resistance to chemicals: normal (palmitoleate)
Species: Saccharomyces cerevisiae S288C
Database: Saccharomyces Genome Database phenotype annotations
Parent terms: is a resistance to chemicals: normal

Genes whose perturbation gives this phenotype (2):
- ILM1 (Ilm1p): null, classical genetics PMID:17151231
- SAP190 (Sap190p): null, classical genetics PMID:17151231
